Organism: Homo sapiens
Source: Harmonizome dataset CTD Gene-Chemical Interactions
Set type: chemical
Association: gene-chemical associations by manual literature curation
Measurement: association by literature curation

Genes (331):
ABCB1, ABCC2, ABCC3, ABCC4, ABCG2, ACHE, ACP5, ADORA3, ADRA1B, ADRA1D, ADRB2, AGT, AHR, AHSG, AIFM1, AKT1, ALB, ALOX5, ALPL, ANXA1, APOB, APP, AQP3, AR, ARAF,
AVP, B2M, BAD, BAK1, BAX, BCL2, BCL2L1, BCL2L11, BDKRB1, BDNF, BIRC2, BIRC3, BMP2, BMP4, BMP6, BMP8A, C5, CALCA, CASP3, CASP7, CASP8, CASP9, CAT, CAV1, CCL2,
CCL26, CCL5, CCND1, CCND2, CCR3, CD14, CD163, CD28, CD36, CD4, CD68, CDA, CDK2, CDKN1A, CDKN1B, CEBPA, CEBPB, CES1, CES2, CES3, CHID1, CHUK, CITED2, CKM, CPN1,
CPS1, CREB1, CSF1R, CSF2, CTNNB1, CXCL1, CXCL2, CXCL8, CXCR4, CYCS, CYP19A1, CYP1A1, CYP1A2, CYP1B1, CYP24A1, CYP27B1, CYP2A6, CYP2B6, CYP2C9, CYP2E1, CYP2S1, CYP3A4, DBH, DDIT4, DIABLO,
DIO3, DKK1, DUSP1, EDN1, EGF, EGFR, EGR1, EIF4EBP1, EP300, EPO, EPX, ERRFI1, ESR1, ETS2, F2, F2R, F3, FABP1, FABP4, FAS, FASLG, FGFR3, FKBP4, FKBP5, FN1,
FOXO1, FOXO3, FYN, G6PC1, G6PD, GABRA1, GABRB3, GABRG2, GFAP, GJA1, GPD1, GRB2, GRN, GSK3B, GSTA2, GSTM1, GUSB, GYS1, H4C16, HDAC1, HDC, HGF, HLA-DQA1, HMOX1, HNF1A,
HNF1B, HNF4A, HPGD, HRAS, HSD11B1, HSD11B2, HSF1, HSPB1, HTR1A, HTR2A, HTR3A, ICAM1, IFNG, IGF1, IGF2, IL10, IL12RB1, IL13, IL17A, IL18, IL1A, IL1B, IL2, IL2RA, IL2RB,
IL4, IL5, IL5RA, IL6, INS, INSR, IRS1, ITGAM, KCNA2, KCNB1, KCNK2, KCNMA1, KIT, KNG1, LEP, LGALS3, LPL, LYN, MADCAM1, MAOA, MAOB, MAP2, MAP2K1, MAPK1, MAPK14,
MAPK3, MAPK8, MGMT, MKI67, MMP1, MMP12, MMP2, MMP9, MPO, MSTN, MT1A, MUC1, MYOC, NCOA1, NDRG1, NEFM, NES, NFE2L2, NFKB1, NFKBIA, NGF, NKX2-1, NOS1, NOS2, NOS3,
NPPA, NPPB, NQO1, NR1I2, NR1I3, NR2F2, NR3C1, NR3C2, NR4A1, OLFM4, PAM, PARP1, PCK1, PCNA, PDCD5, PDK1, PDK4, PDP1, PER1, PIK3R1, PLA2G1B, PLA2G4A, PLAT, PLAU, PLCG1,
PLG, POLDIP3, POMC, PPARA, PPARG, PPARGC1A, PPP2CA, PRKACB, PRL, PTGS1, PTGS2, PTK2B, PTMA, RB1, RELA, REN, RPS6KB1, RXRA, SCARB1, SCNN1B, SCNN1G, SDC1, SELE, SELENOP, SERPINA1,
SERPINB1, SERPINE1, SFTPA1, SFTPB, SGK1, SIRT1, SLC10A1, SLC12A1, SLC12A3, SLC22A1, SLC22A7, SLC2A5, SLC30A2, SLC4A2, SLC5A5, SLC6A4, SLC9A3, SOD1, SOD2, SP7, SPTAN1, SRC, SREBF1, STAT3, STAT5A,
STAT5B, SYP, TAC1, TAT, TDO2, TF, TFRC, TGFA, TGFB1, TH, TIMP1, TNF, TNFRSF11B, TNFSF10, TNFSF11, TNFSF18, TP53, TRH, TSC22D3, TSHB, UBE2I, UGT1A1, USP3, VCAM1, VDR,
VEGFA, WNT3A, XDH, XIAP, YWHAH, ZFP36

Gene list: Dexamethasone
A fluorinated steroid that is 9-fluoropregna-1,4-diene substituted by hydroxy groups at positions 11, 17 and 21, a methyl group at position 16 and oxo groups at positions 3 and 20. It is a synthetic member of the class of glucocorticoids. (Chemical Entities of Biological Interest Ontology, CHEBI_41879)
Link: http://ctdbase.org/detail.go?type=chem&acc=D003907
